Organism: Homo sapiens
Source: DisGeNET, all sources
Class: Neoplastic Process

Score below 0.1, mostly text-mined (69):
BRAF IGH CDKN2A MAP2K7 ADA CD14 CD68 HRAS LYZ POU2F2 PTEN SLC22A2 KMT2D CD163 KMT2B IGK ANXA5 BCL2 BCL6 BTK CASP3 CBL CD19 CDK4 DCK
E4F1 EP300 ETV3 NR3C1 GUCA1B HNMT HSPA4 HSPA8 IFNB1 IL1B CXCL8 ITGAM KRAS LIF LMNB1 MAP3K1 MET NCAM1 SERPINB2 PIK3CA PIK3CB PIK3CD PIK3CG PLG MAP2K1
PTPN11 PTPRC RARA RNASEL SOD2 TRBV20OR9-2 TNF VIM PAX8 HDAC9 NCOA2 CCT4 TPX2 NDRG2 NLRX1 EIF2A ZBTB46 MIR214 LNCR1

Disease: Histiocytic sarcoma
UMLS: C0334663
